Kinase: MARK4 (microtubule affinity regulating kinase 4)
Organism: Homo sapiens
Source: KEA3, HIPPIE library
Content: binding partners from HIPPIE

Interacting proteins (55):
ACTA1, APLNR, ARHGEF2, CDC42, CYFIP1, CYFIP2, DOCK7, HGS, HNRNPK, HPS6, HSPA4, KCTD20, KHDRBS3, MAP2, MAP4, MAPT, MARK2, MARK4, MTCL1, MTCL2, MTUS2, MYBBP1A, MYH10, MYH9, MYO18A,
NEDD4, ODF2, PARD6A, PARD6G, PNMA1, PNMA2, PPP2CB, PPP2R1A, PRKAA1, PRKCG, PRKCI, PRNP, PSMC3, PTBP1, RNF41, RPIA, RPTOR, SMARCA4, STK11, TRIM25, TUBA1A, TUBA4A, TUBB2A, TUBG1, USP21,
USP7, USP9X, YWHAB, YWHAH, YWHAZ
